Organism: Homo sapiens
Source: DisGeNET, curated associations
Class: Disease or Syndrome

Associated genes (17):
- LPL (lipoprotein lipase): score 0.70; CTD; 1 papers
- APOE (apolipoprotein E): score 0.60; CTD; 4 papers
- NOS3 (nitric oxide synthase 3): score 0.53; CTD; 1 papers
- APOB (apolipoprotein B): score 0.50; CTD; 1 papers
- LDLR (low density lipoprotein receptor): score 0.50; CTD; 2 papers
- LIPC (lipase C, hepatic type): score 0.50; CTD; 1 papers
- CETP (cholesteryl ester transfer protein): score 0.46; CTD; 1 papers
- PPARA (peroxisome proliferator activated receptor alpha): score 0.40; CTD; 1 papers
- GCG (glucagon): score 0.34; CTD; 1 papers
- LEPR (leptin receptor): score 0.33; CTD; 1 papers
- ADRB3 (adrenoceptor beta 3): score 0.32; CTD; 1 papers
- APC (APC regulator of Wnt signaling pathway): score 0.32; CTD; 1 papers
- ADRB2 (adrenoceptor beta 2): score 0.31; CTD; 1 papers
- IRS1 (insulin receptor substrate 1): score 0.30; CTD; 1 papers
- LMX1B (LIM homeobox transcription factor 1 beta): score 0.30; CTD; 1 papers
- NEIL1 (nei like DNA glycosylase 1): score 0.30; CTD; 1 papers
- PPARGC1B (PPARG coactivator 1 beta): score 0.30; CTD; 1 papers

Disease: Hyperlipidemia
UMLS: C0020473
